Disease: biliary atresia
Species: Mus musculus
Database: Rat Genome Database disease ontology annotations
Description: A cholestasis characterized by blockage of the ducts that carry bile from the liver to the gallbladder.
Identifier: DOID:13608
Synonyms: atresia of bile duct; congenital biliary atresia; extrahepatic biliary atresia; Familial Extrahepatic Biliary Atresia; idiopathic extrahepatic biliary atresia
Parent terms: is a cholestasis; is a bile duct disease; is a Digestive System Abnormalities
Evidence codes: IAGP association of genotype and phenotype; IEP expression pattern; ISO sequence orthology

Genes annotated directly (21):
- Adipoq (adiponectin, C1Q and collagen domain containing): ISO PMID:21356120
- Cd14 (CD14 antigen): disease progression, ISO PMID:21172039
- Cxcl15 (C-X-C motif chemokine ligand 15): ISO PMID:24493287
- Dlk1 (delta like non-canonical Notch ligand 1): ISO PMID:14743499
- Galt (galactose-1-phosphate uridyl transferase): ISO from ClinVar PMID:10070616
- Ggt1 (gamma-glutamyltransferase 1): disease progression, ISO PMID:29056230
- Gli2 (GLI-Kruppel family member GLI2): disease progression, ISO PMID:25746691
- Gys2 (glycogen synthase 2): ISO from ClinVar PMID:16199547
- Hamp (hepcidin antimicrobial peptide): ISO from CTD PMID:16627878
- Icam1 (intercellular adhesion molecule 1): susceptibility, ISO PMID:18401716
- Il18 (interleukin 18): ISO PMID:10726686 | susceptibility, ISO PMID:30059753
- Jag1 (jagged 1): ISO from ClinVar PMID:11180599
- Mir145a (microRNA 145a): IEP PMID:28902846
- Mir155 (microRNA 155): IEP PMID:27817193; ISO PMID:28355202
- Pten (phosphatase and tensin homolog): ISO PMID:25487473
- Shh (sonic hedgehog signaling molecule): disease progression, ISO PMID:25746691
- Sox17 (SRY (sex determining region Y)-box 17): IAGP from MouseDO
- Spint1 (serine protease inhibitor, Kunitz type 1): disease progression, ISO PMID:21898507
- Spint2 (serine protease inhibitor, Kunitz type 2): ISO PMID:21898507
- Spp1 (secreted phosphoprotein 1): ISO PMID:15845635
- Tgfb1 (transforming growth factor, beta 1): treatment, ISO PMID:30686515
